Cell type: Principal cells, Kidney
Species: Mus musculus
Database: singleCellBase
Subtypes: Principle cells of collecting duct in cortex; Principle cells of collecting duct in medulla
Papers: Single-Cell Profiling Reveals Sex, Lineage, and Regional Diversity in the Mouse Kidney | Cell profiling of mouse acute kidney injury reveals conserved cellular responses to injury
Tissue: Kidney

Markers, PMID 31689386 (3):
- Aqp2 (aquaporin 2)
- Hsd11b2 (hydroxysteroid 11-beta dehydrogenase 2)
- Aqp4 (aquaporin 4)

Markers, PMID 32571916 (2):
Aqp2, Scnn1g

Markers, PMID 32571916 (1):
Aqp2
